# positive regulation of synaptic transmission

Organism: Homo sapiens
Source: Gene Ontology annotations
Aspect: biological process
Evidence codes: IBA biological aspect of ancestor; IDA direct assay; IEA electronic annotation; IMP mutant phenotype; ISS sequence or structural similarity; NAS non-traceable author statement

Any process that activates or increases the frequency, rate or extent of synaptic transmission, the process of communication from a neuron to a target (neuron, muscle, or secretory cell) across a synapse.

Genes annotated directly (11):
- IQSEC2 (IQ motif and Sec7 domain ArfGEF 2): involved in, IDA PMID:27009485
- ADAM23 (ADAM metallopeptidase domain 23): involved in, NAS PMID:34967933
- SORCS3 (sortilin related VPS10 domain containing receptor 3): involved in, ISS; IEA
- KCTD13 (potassium channel tetramerization domain containing 13): involved in, ISS; IEA
- DLG4 (discs large MAGUK scaffold protein 4): involved in, ISS; IEA
- ADAM22 (ADAM metallopeptidase domain 22): involved in, NAS PMID:34967933; ISS
- GRIK2 (glutamate ionotropic receptor kainate type subunit 2): involved in, IMP PMID:15537878
- SYT1 (synaptotagmin 1): involved in, ISS (occurs in hippocampal pyramidal neuron); IEA
- TNF (tumor necrosis factor): involved in, ISS (occurs in hippocampal formation; occurs in hippocampal neuron); ISS (occurs in hippocampal neuron); IEA
- NMU (neuromedin U): involved in, IBA; IEA
- LGI1 (leucine rich glioma inactivated 1): involved in, NAS PMID:34967933; ISS; IEA

Genes annotated directly: involved in, IEA (4):
OXT, GRIA1, RETN, S100B

Complexes and other annotated entities (1):
- ADAM22 (ADAM metallopeptidase domain 22): involved in, NAS PMID:34967933; ISS

Further genes annotated to more specific terms (121):
- ADCY1 (adenylate cyclase 1)
- ADCY8 (adenylate cyclase 8)
- ADORA2A (adenosine A2a receptor)
- ADRA1A (adrenoceptor alpha 1A)
- AGER (advanced glycosylation end-product specific receptor)
- AKAP5 (A-kinase anchoring protein 5)
- APP (amyloid beta precursor protein)
- ARC (activity regulated cytoskeleton associated protein)
- ARRB2 (arrestin beta 2)
- BAIAP3 (BAI1 associated protein 3)
- BGLAP (bone gamma-carboxyglutamate protein)
- CACNA1B (calcium voltage-gated channel subunit alpha1 B)
- CACNG2 (calcium voltage-gated channel auxiliary subunit gamma 2)
- CACNG3 (calcium voltage-gated channel auxiliary subunit gamma 3)
- CACNG4 (calcium voltage-gated channel auxiliary subunit gamma 4)
- CACNG5 (calcium voltage-gated channel auxiliary subunit gamma 5)
- CACNG7 (calcium voltage-gated channel auxiliary subunit gamma 7)
- CACNG8 (calcium voltage-gated channel auxiliary subunit gamma 8)
- CALM1 (calmodulin 1)
- CALM2 (calmodulin 2)
- CALM3 (calmodulin 3)
- CAMK2A (calcium/calmodulin dependent protein kinase II alpha)
- CAMK2B (calcium/calmodulin dependent protein kinase II beta)
- CAMK2D (calcium/calmodulin dependent protein kinase II delta)
- CAMK2G (calcium/calmodulin dependent protein kinase II gamma)
- CCL2 (C-C motif chemokine ligand 2)
- CCR2 (C-C motif chemokine receptor 2)
- CHRD (chordin)
- CHRNA7 (cholinergic receptor nicotinic alpha 7 subunit)
- CREB1 (cAMP responsive element binding protein 1)
- CRHR1 (corticotropin releasing hormone receptor 1)
- CRHR2 (corticotropin releasing hormone receptor 2)
- DRD1 (dopamine receptor D1)
- DRD2 (dopamine receptor D2)
- DTNBP1 (dystrobrevin binding protein 1)
- EIF2AK4 (eukaryotic translation initiation factor 2 alpha kinase 4)
- EPHB2 (EPH receptor B2)
- FLOT1 (flotillin 1)
- FMR1 (fragile X messenger ribonucleoprotein 1)
- GPER1 (G protein-coupled estrogen receptor 1)
- GPR158 (G protein-coupled receptor 158)
- GRIA3 (glutamate ionotropic receptor AMPA type subunit 3)
- GRIN1 (glutamate ionotropic receptor NMDA type subunit 1)
- GRIN2A (glutamate ionotropic receptor NMDA type subunit 2A)
- GRIN2B (glutamate ionotropic receptor NMDA type subunit 2B)
- GRIN2C (glutamate ionotropic receptor NMDA type subunit 2C)
- GRIN2D (glutamate ionotropic receptor NMDA type subunit 2D)
- HAP1 (huntingtin associated protein 1)
- Homo sapiens (human) ncRNA
- IGSF11 (immunoglobulin superfamily member 11)
- INS (insulin)
- KIF5B (kinesin family member 5B)
- KMO (kynurenine 3-monooxygenase)
- LGMN (legumain)
- MICU3 (mitochondrial calcium uptake 3)
- MIR320A (microRNA 320a)
- MIR320B1 (microRNA 320b-1)
- MIR320B2 (microRNA 320b-2)
- MIR320C1 (microRNA 320c-1)
- MIR320C2 (microRNA 320c-2)
- MIR320D1 (microRNA 320d-1)
- MIR320D2 (microRNA 320d-2)
- MIR320E (microRNA 320e)
- MIR324 (microRNA 324)
- MIR337 (microRNA 337)
- MIR342 (microRNA 342)
- MIR421 (microRNA 421)
- MIR433 (microRNA 433)
- MIR541 (microRNA 541)
- MIR545 (microRNA 545)
- MIR95 (microRNA 95)
- MME (membrane metalloendopeptidase)
- MPP2 (MAGUK p55 scaffold protein 2)
- NALCN (sodium leak channel, non-selective)
- NFATC4 (nuclear factor of activated T cells 4)
- NLGN1 (neuroligin 1)
- NLGN2 (neuroligin 2)
- NLGN3 (neuroligin 3)
- NOG (noggin)
- NPS (neuropeptide S)
- NPTN (neuroplastin)
- NRGN (neurogranin)
- NRXN1 (neurexin 1)
- NTRK1 (neurotrophic receptor tyrosine kinase 1)
- NTRK2 (neurotrophic receptor tyrosine kinase 2)
- PDE9A (phosphodiesterase 9A)
- PLK2 (polo like kinase 2)
- PPP3CA (protein phosphatase 3 catalytic subunit alpha)
- PRKAR1B (protein kinase cAMP-dependent type I regulatory subunit beta)
- PRKCG (protein kinase C gamma)
- PRKCZ (protein kinase C zeta)
- PTK2B (protein tyrosine kinase 2 beta)
- RAB3GAP1 (RAB3 GTPase activating protein catalytic subunit 1)
- RAPSN (receptor associated protein of the synapse)
- RELN (reelin)
- RGS14 (regulator of G protein signaling 14)
- SHANK2 (SH3 and multiple ankyrin repeat domains 2)
- SHANK3 (SH3 and multiple ankyrin repeat domains 3)
- SHISA7 (shisa family member 7)
- SLC18A3 (solute carrier family 18 member A3)
- SLC24A1 (solute carrier family 24 member 1)
- SLC24A2 (solute carrier family 24 member 2)
- SLC4A8 (solute carrier family 4 member 8)
- SLC7A10 (solute carrier family 7 member 10)
- SLC8A2 (solute carrier family 8 member A2)
- SLC8A3 (solute carrier family 8 member A3)
- SQSTM1 (sequestosome 1)
- STAU1 (staufen double-stranded RNA binding protein 1)
- STX1A (syntaxin 1A)
- STX1B (syntaxin 1B)
- STX4 (syntaxin 4)
- STXBP1 (syntaxin binding protein 1)
- SYT12 (synaptotagmin 12)
- TAC1 (tachykinin precursor 1)
- TACR1 (tachykinin receptor 1)
- TACR2 (tachykinin receptor 2)
- TSHZ3 (teashirt zinc finger homeobox 3)
- VAMP2 (vesicle associated membrane protein 2)
- ZDHHC12 (zDHHC palmitoyltransferase 12)
- ZDHHC2 (zDHHC palmitoyltransferase 2)
- ZDHHC3 (zDHHC palmitoyltransferase 3)

Identifier: GO:0050806
Synonyms: up regulation of synaptic transmission; up-regulation of synaptic transmission; upregulation of synaptic transmission
Parent terms: is a positive regulation of cell communication; is a positive regulation of signaling; is a modulation of chemical synaptic transmission
Regulates: positively regulates chemical synaptic transmission
Child terms with annotated genes: positive regulation of neurotransmitter secretion (19); positive regulation of synaptic transmission, cholinergic (7); positive regulation of synaptic transmission, dopaminergic (2); positive regulation of synaptic transmission, GABAergic (13); positive regulation of synaptic transmission, glutamatergic (30); positive regulation of synaptic transmission, glycinergic (1); long-term synaptic potentiation (54); positive regulation of neuromuscular synaptic transmission (3); positive regulation of long-term synaptic potentiation (24); negative regulation of long-term synaptic depression (2)
